Organism: Drosophila melanogaster
Source: FlyBase gene groups

Members (2):
- Pex1 (Peroxin 1)
- Pex6 (Peroxin 6)

Gene group: Peroxisomal membrane extraction complex (PEX-MEC)
Identifier: FBgg0001955
Parent terms: subgroup of Peroxisomal targeting system (PTS)
